Organism: Mus musculus
Source: miEAA, miRBase Seed family mature

microRNAs (2):
mmu-miR-28a-5p, mmu-miR-708-5p

microRNA set: AGGAGCU
